Organism: Rattus norvegicus
Source: Gene Ontology annotations
Aspect: biological process
Evidence codes: IDA direct assay; ISO sequence orthology

Genes annotated directly (3):
- Drd2 (dopamine receptor D2): acts upstream of or within, ISO
- Edn1 (endothelin 1): acts upstream of or within, ISO
- Trpv1 (transient receptor potential cation channel, subfamily V, member 1): involved in, IDA PMID:16087784

GO term: positive regulation of renal sodium excretion
Any process that increases the amount of sodium excreted in urine over a unit of time.
Identifier: GO:0035815
Parent terms: is a regulation of renal sodium excretion; is a positive regulation of secretion; is a positive regulation of multicellular organismal process
Regulates: positively regulates renal sodium excretion
